Organism: Homo sapiens
Source: Harmonizome dataset GeneRIF Biological Term Annotations
Set type: biological term
Association: gene-biological term associations from literature-supported statements describing functions of genes
Measurement: association by literature curation

Genes (59):
- TGM4 (transglutaminase 4)
- CST3 (cystatin C)
- SRD5A2 (steroid 5 alpha-reductase 2)
- EFEMP1 (EGF-like fibulin extracellular matrix protein 1)
- ALDH1A1 (aldehyde dehydrogenase 1 family member A1)
- ADAMTS15 (ADAM metallopeptidase with thrombospondin type 1 motif 15)
- AURKB (aurora kinase B)
- BIRC2 (baculoviral IAP repeat containing 2)
- MSH2 (mutS homolog 2)
- ERG (ETS transcription factor ERG)
- ADAMTS5 (ADAM metallopeptidase with thrombospondin type 1 motif 5)
- IL1RN (interleukin 1 receptor antagonist)
- MT2A (metallothionein 2A)
- AURKA (aurora kinase A)
- IGFBP3 (insulin like growth factor binding protein 3)
- ACHE (acetylcholinesterase (Yt blood group))
- ADAMTS9 (ADAM metallopeptidase with thrombospondin type 1 motif 9)
- CCR5 (C-C motif chemokine receptor 5)
- PMS2 (PMS1 homolog 2, mismatch repair system component)
- VCAN (versican)
- IGF1 (insulin like growth factor 1)
- AIM2 (absent in melanoma 2)
- PSCA (prostate stem cell antigen)
- ADAMTS1 (ADAM metallopeptidase with thrombospondin type 1 motif 1)
- ZBTB7A (zinc finger and BTB domain containing 7A)
- BIRC3 (baculoviral IAP repeat containing 3)
- DKK3 (dickkopf Wnt signaling pathway inhibitor 3)
- NHERF1 (NHERF family PDZ scaffold protein 1)
- GSTM1 (glutathione S-transferase mu 1)
- TRPV6 (transient receptor potential cation channel subfamily V member 6)
- SPATA19 (spermatogenesis associated 19)
- IL4 (interleukin 4)
- IL10 (interleukin 10)
- IL10RB (interleukin 10 receptor subunit beta)
- SIM2 (SIM bHLH transcription factor 2)
- TIMP3 (TIMP metallopeptidase inhibitor 3)
- HCRT (hypocretin neuropeptide precursor)
- PRF1 (perforin 1)
- ADIPOQ (adiponectin, C1Q and collagen domain containing)
- KLK3 (kallikrein related peptidase 3)
- MLH1 (mutL homolog 1)
- MT3 (metallothionein 3)
- LEMD1 (LEM domain containing 1)
- HCRTR2 (hypocretin receptor 2)
- KLK11 (kallikrein related peptidase 11)
- TGFB1 (transforming growth factor beta 1)
- AURKC (aurora kinase C)
- BCHE (butyrylcholinesterase)
- PRSS1 (serine protease 1)
- VDR (vitamin D receptor)
- EGFR (epidermal growth factor receptor)
- LTBP1 (latent transforming growth factor beta binding protein 1)
- SOD2 (superoxide dismutase 2)
- CSN1S1 (casein alpha s1)
- AR (androgen receptor)
- MT1A (metallothionein 1A)
- UBC (ubiquitin C)
- F2R (coagulation factor II thrombin receptor)
- HMGB1 (high mobility group box 1)

Gene list: bph
A non-cancerous nodular enlargement of the prostate gland. It is characterized by the presence of epithelial cell nodules, and stromal nodules containing fibrous and smooth muscle elements. It is the most common urologic disorder in men, causing blockage of urine flow.. A disease caused by hyperplastic process of non-transformed prostatic cells.|Increase in constituent cells in the PROSTATE, leading to enlargement of the organ (hypertrophy) and adverse impact on the lower urinary tract function. This can be caused by increased rate of cell proliferation, reduced rate of cell death, or both. (Experimental Factor Ontology, EFO_0000284)
